MP_UNILATERAL_CRYPTORCHISM
Mus musculus, MSigDB 2026.2.Mm, Mammalian Phenotype Ontology

failure of one of the testes to descend into the scrotum

Exact source: MP:0031286

Members (7):
- Fkbp4 (FK506 binding protein 4)
- Lrp2 (low density lipoprotein receptor-related protein 2)
- Insl3 (insulin-like 3)
- Zmym2 (zinc finger, MYM-type 2)
- Hoxa10 (homeobox A10)
- Bmp5 (bone morphogenetic protein 5)
- Arid5b (AT-rich interaction domain 5B)
